Organism: Homo sapiens
Source: miEAA, NPInter mature

microRNAs (7):
hsa-miR-185-3p, hsa-miR-548e-3p, hsa-miR-548a-3p, hsa-miR-661, hsa-miR-762, hsa-miR-548g-3p, hsa-miR-548f-3p

microRNA set: GALNT9
